Organism: Mus musculus
Source: Gene Ontology annotations
Aspect: biological process
Evidence codes: IBA biological aspect of ancestor; IDA direct assay; IEA electronic annotation; IEP expression pattern; IGI genetic interaction; IMP mutant phenotype; ISA sequence alignment; ISO sequence orthology; ISS sequence or structural similarity; TAS traceable author statement

Genes annotated directly (137):
- Acrbp (proacrosin binding protein): acts upstream of or within, ISA PMID:8144514 | involved in, IMP PMID:27303034
- Actl7a (actin-like 7a): involved in, IMP PMID:37667331
- Adad1 (adenosine deaminase domain containing 1): acts upstream of or within, IMP (occurs in spermatid) PMID:15649457 | involved in, IMP PMID:32665638
- Adad2 (adenosine deaminase domain containing 2): involved in, IMP PMID:32665638
- Adgb (androglobin): involved in, IMP PMID:36995441; IBA
- Adgrg2 (adhesion G protein-coupled receptor G2): involved in, IMP PMID:12420295; ISO
- Adrm1 (adhesion regulating molecule 1 26S proteasome ubiquitin receptor): involved in, IMP PMID:21048919
- Aff4 (AF4/FMR2 family, member 4): acts upstream of or within, IMP (occurs in sperm; occurs in seminiferous tubule) PMID:16024815
- Alms1 (ALMS1, centrosome and basal body associated): acts upstream of or within, IMP (occurs in spermatid; occurs in testis) PMID:16513793; IMP (occurs in seminiferous tubule) PMID:17206865
- Armc3 (armadillo repeat containing 3): involved in, IMP PMID:34428398
- Bbs4 (Bardet-Biedl syndrome 4): acts upstream of or within, IMP (occurs in sperm; occurs in seminiferous tubule) PMID:15173597
- Brip1 (BRCA1 interacting protein C-terminal helicase 1): acts upstream of or within, IMP PMID:26490168
- Capza3 (capping actin protein of muscle Z-line subunit alpha 3): acts upstream of or within, IMP (occurs in spermatid; occurs in germ cell of testis) PMID:19341723 | involved in, IEA
- Ccdc146 (coiled-coil domain containing 146): acts upstream of or within, IMP PMID:38038747 | involved in, IMP PMID:38038747; IMP PMID:38441556; IEA; ISO
- Ccdc159 (coiled-coil domain containing 159): involved in, IMP PMID:38236177
- Ccdc178 (coiled coil domain containing 178): involved in, IMP PMID:39157459
- Ccdc181 (coiled-coil domain containing 181): involved in, IMP PMID:39019207; IMP PMID:39245650
- Ccdc183 (coiled-coil domain containing 183): acts upstream of or within, IMP PMID:37882665
- Ccdc188 (coiled-coil domain containing 188): acts upstream of or within, IMP PMID:39292630
- Ccdc42 (coiled-coil domain containing 42): involved in, IMP PMID:26945718; IBA
- Ccdc62 (coiled-coil domain containing 62): involved in, IMP PMID:28339613; IEA; ISO
- Ccdc63 (coiled-coil domain containing 63): involved in, IMP PMID:26501274
- Ccin (calicin): involved in, IMP PMID:35793634
- Ccnb1ip1 (cyclin B1 interacting protein 1): acts upstream of or within, IMP (occurs in spermatid) PMID:17784788
- Cdyl (chromodomain protein, Y chromosome-like): involved in, IMP PMID:28803779; IBA
- Celf1 (CUGBP, Elav-like family member 1): acts upstream of or within, IMP (occurs in sperm; occurs in epididymis) PMID:17130239
- Cep112 (centrosomal protein 112): acts upstream of or within, IMP PMID:39349455
- Cep131 (centrosomal protein 131): acts upstream of or within, IMP (occurs in testis) PMID:24415959; IEP (occurs in spermatid) PMID:8529672
- Cep57 (centrosomal protein 57): involved in, IEP PMID:12954732
- Cep70 (centrosomal protein 70): acts upstream of or within, IMP PMID:33980814
- Cfap52 (cilia and flagella associated protein 52): acts upstream of or within, IMP PMID:37236356
- Cfap70 (cilia and flagella associated protein 70): involved in, IMP PMID:37458246
- Cib1 (calcium and integrin binding 1): involved in, IMP PMID:16982698
- CK137956 (cDNA sequence CK137956): acts upstream of or within, IMP PMID:37069605
- Ddias (DNA damage-induced apoptosis suppressor): acts upstream of or within, IMP (occurs in spermatid) PMID:17515607
- Ddx25 (DEAD box helicase 25): involved in, IDA PMID:15096601
- Dhh (desert hedgehog): acts upstream of or within, IMP (occurs in spermatid; occurs in testis) PMID:17495005 | involved in, IEA
- Dmc1 (DNA meiotic recombinase 1): acts upstream of or within, IMP (occurs in spermatocyte) PMID:17696610
- Dnah12 (dynein, axonemal, heavy chain 12): involved in, IMP PMID:40146200; ISO
- Dpy19l2 (dpy-19 like 2): acts upstream of or within, IMP (results in development of sperm) PMID:22764053 | involved in, IMP PMID:34471926; IBA; IEA
- Ehmt2 (euchromatic histone lysine N-methyltransferase 2): acts upstream of or within, IMP (occurs in seminiferous tubule) PMID:17599069
- Eif4g3 (eukaryotic translation initiation factor 4 gamma, 3): involved in, IDA PMID:35951695
- Fam170a (family with sequence similarity 170, member A): involved in, IMP PMID:32588889; IMP PMID:39868537
- Fam209 (family with sequence similarity 209): involved in, IMP PMID:34471926
- Fancg (Fanconi anemia, complementation group G): acts upstream of or within, IMP PMID:11823446
- Fndc3a (fibronectin type III domain containing 3A): acts upstream of or within, IMP (occurs in spermatid; occurs in testis) PMID:16904100; IMP (occurs in sperm; occurs in seminiferous tubule) PMID:1759682; IMP (occurs in sperm; occurs in seminiferous tubule) PMID:2164218 | involved in, IBA
- Fndc8 (fibronectin type III domain containing 8): involved in, IMP PMID:41169243
- Frey1 (Frey regulator of sperm-oocyte fusion 1): acts upstream of or within, IMP PMID:36787362
- Fscn3 (fascin actin-bundling protein 3): acts upstream of or within, TAS PMID:11925108
- Fshr (follicle stimulating hormone receptor): acts upstream of or within, IMP (occurs in testis) PMID:11466221; IMP PMID:15973687
- Fxr1 (FMR1 autosomal homolog 1): involved in, IDA PMID:35951695
- Galntl5 (UDP-N-acetyl-alpha-D-galactosamine:polypeptide N-acetylgalactosaminyltransferase-like 5): involved in, IMP PMID:24398516; IBA; IEA; ISO
- Garin2 (golgi associated RAB2 interactor 2): acts upstream of or within, IEP PMID:38935810 | involved in, IEA
- Garin3 (golgi associated RAB2 interactor 3): acts upstream of or within, IEP PMID:38935810 | involved in, IEA
- Garin4 (golgi associated RAB2 interactor family member 4): acts upstream of or within, IEP PMID:38935810 | involved in, IEA
- Garin5a (golgi associated RAB2 interactor 5A): acts upstream of or within, IEP PMID:38935810 | involved in, IEA
- Garin5b (golgi associated RAB2 interactor family member 5B): acts upstream of or within, IEP PMID:38935810 | involved in, IEA
- Hook1 (hook microtubule tethering protein 1): acts upstream of or within, IMP (occurs in sperm; occurs in testis) PMID:12075009
- Hspa2 (heat shock protein family A (Hsp70) member 2): acts upstream of or within, IMP PMID:8622925
- Ica1l (islet cell autoantigen 1-like): acts upstream of or within, IMP PMID:26306493
- Ift56 (intraflagellar transport 56): acts upstream of or within, IMP PMID:7317942
- Ing2 (inhibitor of growth family, member 2): involved in, IMP PMID:21124965
- Insl6 (insulin-like 6): acts upstream of or within, IMP (occurs in male germ cell) PMID:19520787
- Iqcg (IQ motif containing G): acts upstream of or within, IMP PMID:24362311 | involved in, IMP PMID:24849454
- Iqcn (IQ motif containing N): involved in, IMP PMID:36321563; IEA; ISO
- Jam2 (junction adhesion molecule 2): involved in, IDA PMID:15372036
- Jam3 (junction adhesion molecule 3): acts upstream of or within, IMP (occurs in spermatid; occurs in testis) PMID:15372036
- Kat5 (K(lysine) acetyltransferase 5): involved in, IMP PMID:28694333
- Kit (Kit proto-oncogene receptor tyrosine kinase): acts upstream of or within, IMP (occurs in spermatid) PMID:18308723
- Klc3 (kinesin light chain 3): involved in, IMP PMID:22561200
- Klhl10 (kelch-like 10): acts upstream of or within, IMP (occurs in male germ cell) PMID:15136734
- Lrrc46 (leucine rich repeat containing 46): acts upstream of or within, IMP PMID:35955660
- Mei1 (meiotic double-stranded break formation protein 1): acts upstream of or within, IMP (occurs in spermatocyte) PMID:17696610
- Meioc (meiosis specific with coiled-coil domain): involved in, IMP PMID:28380054
- Mfsd6l (major facilitator superfamily domain containing 6-like): acts upstream of or within, IMP PMID:38909778
- Mkks (McKusick-Kaufman syndrome): acts upstream of or within, IMP PMID:15772095
- Nectin2 (nectin cell adhesion molecule 2): acts upstream of or within, IMP (occurs in sperm) PMID:10733589 | involved in, IMP PMID:10733589
- Nme5 (NME/NM23 family member 5): acts upstream of or within, IMP (occurs in spermatid; occurs in germ cell of testis) PMID:19303412; IMP (occurs in spermatid; occurs in testis) PMID:21746835 | involved in, IDA PMID:12788088; IEA; ISO
- Nsun2 (NOL1/NOP2/Sun domain family member 2): involved in, IMP PMID:23401851
- Nup210l (nucleoporin 210-like): acts upstream of or within, IMP PMID:20034429
- Oca2 (oculocutaneous albinism II): acts upstream of or within, IMP PMID:7317942
- Osbp2 (oxysterol binding protein 2): acts upstream of or within, IMP PMID:24245814
- Pacrg (PARK2 co-regulated): acts upstream of or within, IGI with Qki (occurs in spermatid) PMID:15148410
- Pank2 (pantothenate kinase 2): acts upstream of or within, IMP (occurs in testis) PMID:15525657
- Pdcl2 (phosducin-like 2): involved in, IMP PMID:36253364
- Pdilt (protein disulfide isomerase-like, testis expressed): acts upstream of or within, IMP PMID:22357757
- Pithd1 (PITH (C-terminal proteasome-interacting domain of thioredoxin-like) domain containing 1): acts upstream of or within, IMP PMID:31915251
- Piwil1 (piwi-like RNA-mediated gene silencing 1): involved in, IMP PMID:12062093; IMP PMID:28552346; IEA; ISO
- Pld6 (phospholipase D family member 6): involved in, IMP PMID:21397847; IMP PMID:21397848
- Pmfbp1 (polyamine modulated factor 1 binding protein 1): acts upstream of or within, IMP PMID:30298696
- Prm1 (protamine 1): acts upstream of or within, IMP (occurs in spermatid; occurs in testis) PMID:11326282
- Prm2 (protamine 2): acts upstream of or within, IMP (occurs in spermatid; occurs in testis) PMID:11326282 | involved in, IEA; IBA
- Pygo1 (pygopus 1): acts upstream of or within, IGI with Pygo2 PMID:23637336
- Pygo2 (pygopus 2): acts upstream of or within, IGI with Pygo1 PMID:23637336
- Qki (quaking, KH domain containing RNA binding): acts upstream of or within, IGI with Pacrg (occurs in spermatid) PMID:15148410
- Rec8 (REC8 meiotic recombination protein): acts upstream of or within, IMP (occurs in spermatocyte) PMID:17696610
- Rfx2 (regulatory factor X, 2 (influences HLA class II expression)): involved in, IMP PMID:26162102; IMP PMID:26248850; IMP PMID:26853561; IBA
- Rimbp3 (RIMS binding protein 3): involved in, IMP PMID:19091768; IBA
- Rnf17 (ring finger protein 17): acts upstream of or within, IMP PMID:16093322
- Rsph1 (radial spoke head 1 homolog (Chlamydomonas)): acts upstream of or within, IMP (occurs in epididymis) PMID:18453535 | involved in, IBA
- Sbf1 (SET binding factor 1): involved in, ISO
- Sec23ip (Sec23 interacting protein): acts upstream of or within, IMP PMID:21640725 | involved in, IBA
- Septin12 (septin 12): involved in, IMP PMID:35547809; IMP PMID:38870534; IEA; ISO
- Septin14 (septin 14): involved in, ISS; ISO
- Septin4 (septin 4): acts upstream of or within, IMP PMID:15737931
- Six5 (sine oculis-related homeobox 5): acts upstream of or within, IMP (occurs in spermatid; occurs in testis) PMID:15163633
- Slc72a1 (solute carrier family 71 member 1): acts upstream of or within, IMP PMID:27107036
- Slirp (SRA stem-loop interacting RNA binding protein): acts upstream of or within, IMP PMID:23976951
- Slxl1 (Slx-like 1): acts upstream of or within, IGI with Slx (occurs in sperm) PMID:20739462
- Sox30 (SRY (sex determining region Y)-box 30): involved in, IMP PMID:29848638
- Spata16 (spermatogenesis associated 16): involved in, IMP PMID:29065458
- Spink2 (serine peptidase inhibitor, Kazal type 2): acts upstream of or within, IMP PMID:21705336 | involved in, IMP PMID:28554943; IEA; IBA; ISO
- Spo11 (SPO11 initiator of meiotic double stranded breaks): acts upstream of or within, IMP (occurs in spermatocyte) PMID:17696610
- Stk11 (serine/threonine kinase 11): involved in, IMP PMID:18774945
- Strbp: acts upstream of or within, IMP (occurs in spermatid) PMID:11336498
- Sun5 (Sad1 and UNC84 domain containing 5): involved in, IMP PMID:28945193; IMP PMID:38870534; ISO
- Taf7l (TATA-box binding protein associated factor 7 like): acts upstream of or within, IMP PMID:17242199
- Tarbp2 (TARBP2, RISC loading complex RNA binding subunit): acts upstream of or within, IMP PMID:10369260
- Tdrd5 (tudor domain containing 5): involved in, IMP PMID:21383078
- Tmf1 (TATA element modulatory factor 1): acts upstream of or within, IMP PMID:20691678; IMP PMID:23000399
- Tnk2 (tyrosine kinase, non-receptor, 2): involved in, IGI with UniProtKB:Q8MRP0 PMID:23562806
- Tnp1 (transition protein 1): involved in, ISS; ISO
- Trip13 (thyroid hormone receptor interactor 13): acts upstream of or within, IMP (occurs in spermatocyte; occurs in testis) PMID:17696610
- Tsga8 (testis specific gene A8): acts upstream of or within, IMP PMID:33766931
- Tssk1 (testis-specific serine kinase 1): involved in, IMP PMID:18533145; IBA; IEA
- Tssk2 (testis-specific serine kinase 2): involved in, IMP PMID:18533145; IBA; IEA
- Tssk3 (testis-specific serine kinase 3): involved in, IMP PMID:34623009; IBA
- Tssk4 (testis-specific serine kinase 4): involved in, IDA PMID:17927909
- Ttc21a (tetratricopeptide repeat domain 21A): involved in, IMP PMID:30929735; IBA; ISO
- Tuba8 (tubulin, alpha 8): involved in, IMP PMID:21041996
- Tubg1 (tubulin, gamma 1): involved in, IDA PMID:38870534; IEA; ISO
- Ube2j1 (ubiquitin-conjugating enzyme E2J 1): acts upstream of or within, IMP PMID:25320092
- Ybx2 (Y box protein 2): acts upstream of or within, IMP (occurs in spermatid; occurs in testis) PMID:15824319; IMP (occurs in spermatid) PMID:17035640
- Ythdc2 (YTH domain containing 2): involved in, IMP PMID:29033321; IMP PMID:29087293; IMP PMID:29360036
- Zfp42 (zinc finger protein 42): acts upstream of or within, IMP (occurs in seminiferous tubule) PMID:21641340
- Zfy2 (zinc finger protein 2, Y-linked): acts upstream of or within, IDA PMID:26719889
- Zmynd15 (zinc finger, MYND-type containing 15): acts upstream of or within, IMP (occurs in spermatid) PMID:20675388 | involved in, IBA

Genes annotated directly: involved in, IEA (10):
Sufu, Garin1b, Pbp2, Dynll1, Ptch1, Garin1a, Spink1, Gli1, Pebp1, Epc1

Genes annotated directly: involved in, IBA (35):
Gm14525 Gm1993 Gm2012 Gm2030 Gm20820 Gm20824 Gm20890 Gm20911 Gm21095 Gm21117 Gm21294 Gm21858 Gm21996 Gm28102 Gm28510 Gm28919 Gm28961 Gm29276 Gm29554 Gm29866 Gm4297 Gm5934 Gm6121 Slx Sycp3
Tssk6 Xlr Xlr3a Xlr3b Xlr3c Xlr4a Xlr4b Xlr5a Xlr5b Xlr5c

Further genes annotated to more specific terms (146):
1700013H16Rik, 3830403N18Rik, Abhd2, Actl9, Agfg1, Agfg2, Armc12, Armc2, AU040320, Axdnd1, Bbof1, Bbs2, Brdt, Bsph1, Bsph2, Cabcoco1, Cabyr, Calca, Capstert, Catsper1, Catsper2, Catsper3, Catsper4, Catsperb, Catsperd,
Catspere1, Catspere2, Catsperg2, Catsperh, Catsperq, Catsperz, Ccdc136, Ccdc28a, Ccdc38, Ccer1, Ccr6, Cep128, Cep78, Cfap119, Cfap157, Cfap20, Cfap206, Cfap43, Cfap44, Cfap47, Cfap53, Cfap54, Cfap57, Cfap58, Cfap61,
Cfap65, Cfap69, Cfap97d1, Cftr, Chd5, Chn2, Cylc1, Cylc2, Dcaf17, Defb1, Dld, Dmrtc2, Dnah1, Dnah3, Dnah7a, Dnah7b, Dnah7c, Dnali1, Dnhd1, Drc1, Drc7, Dzip1, Efcab9, Eqtn, Fsip1,
Fsip2, Gk2, Gm10488, Gm5168, Gm5169, Gm5935, Gm773, Gopc, H1f7, H2al2a, H2bc1, Hmgb2, Ift81, Ift88, Iqcf1, Izumo3, Kdm3a, Meig1, Misfa, Mns1, Mycbpap, Neurl1a, Nsun7, Pafah1b1, Pcsk4,
Pfn4, Pla2g3, Pln, Poc1b, Prkaca, Psme4, Rab1a, Rnase9, Rnf8, Ropn1, Ropn1l, Rsph6a, Selenof, Semg1, Slc22a14, Slc26a3, Slc26a6, Slc9a8, Slco6c1, Spaca1, Spag16, Spag17, Spag6l, Spef2, Spem1,
Spem3, Sppl2c, Stk33, Svs3a, Sycp1, Tbc1d20, Tbc1d21, Tbpl1, Tmprss12, Tnp2, Tpgs1, Ttc12, Ttll1, Ttll5, Ube2b, Vdac3, Vps13b, Yif1b, Zmynd12, Zpbp, Zpbp2

GO term: spermatid development
The process whose specific outcome is the progression of a spermatid over time, from its formation to the mature structure.
Identifier: GO:0007286
Synonyms: spermatid cell development; spermiogenesis
Parent terms: is a germ cell development; part of spermatid differentiation
Child terms with annotated genes: acrosome assembly (49); spermatid nucleus differentiation (67); sperm individualization (3); sperm capacitation (40); sperm flagellum assembly (74); manchette assembly (15); manchette disassembly (2); intramanchette transport (2)
